ZNF300 (zinc finger protein 300)
Homo sapiens, ChEA3 tissue library, lung

Content: genes co-expressed with the factor in samples of this tissue

Co-expressed genes (300):
ADGRA3, ZNF112, RPL6, DHX15, NONO, SF3B3, NUP205, EFNB3, SMARCAD1, PAICS, ZNF229, AC011290.5, XPO1, SUPT16H, PLK4, RACGAP1, TP53BP1, HLTF, SRSF1, KIF15, ZMYM3, XRCC5, IARS1, CCT3, IPO5,
PFN2, RPS7, UTP20, ZNF286A, PCDHA2, AC024937.6, PDCD11, ZNF730, XPO7, CAD, SMC2, FUBP1, HDGF, DHX40, ANAPC1, GANAB, MTNAP1, USP22, IMPDH2, RGP1, MTX3, RP11-78F17.3, POLR2B, RPL26, SMARCC1,
HS2ST1, CKAP5, CHD8, CBX5, NUP188, U2SURP, PTPDC1, PHKA1, PCDHA3, FXR1, HUWE1, MSH2, KIAA0753, RAD23B, EPRS1, AADAT, WDHD1, SMARCD1, MCM4, ZNF740, CENPO, TMPO, MBTPS1, SMG5, RPL7A,
COG4, KIF2C, ENTR1, TPX2, XPO5, ELP1, TTK, SPIN3, ASPM, ZFP91, TEX10, SERBP1, COPG2, MSH6, CNOT1, PRRC2A, CENPE, NUP133, RBFOX2, NSD2, CBX1, RP11-478C6.6, TEAD2, NIPSNAP1, DEPDC1,
BUB1B, DEPDC1B, NCBP1, KNTC1, ZBTB5, HNRNPL, CAMSAP1, JADE3, ATAT1, RFWD3, NEMP1, UCK2, SPAG5, XPOT, CCAR2, SYT1, MEX3A, DHX33, ASPNAT, GPSM2, RP11-210N13.1, NKX3-2, CKAP2L, AJUBA, KIFC1,
ZFR, LARS1, ZNF146, NCAPG, CCNA2, TOPBP1, DDB1, SELENOI, GEMIN5, GART, TOP2A, RASGEF1C, PPFIA3, NUF2, ZNF572, IQGAP3, PCDHB15, KLHL23, RBM12, PCDHA7, RBM12B, GCN1, CHD4, CCT2, EEF1G,
RFC1, UBE3C, FOXRED2, ZBTB39, KDM1A, ZFP69B, ZKSCAN2, GTF3C1, TASOR2, MIB1, POLA1, CASK, INTS2, CSTF3, UBQLN4, LRRC40, BUB1, TICRR, ANLN, GTF3C4, DHX57, LYPD6, SMG8, POLR1A, DHX9,
DNMT3B, DSCR8, NUSAP1, DLGAP5, NDC1, NCAPD3, WDCP, FTSJ3, MEIOB, KIF4A, NOL11, SSRP1, TBC1D16, ATAD2, CT83, CDC25A, ECPAS, SYNCRIP, FAT1, ZNF418, RP11-458I7.1, KPNA2, EIF3E, UBR5, FANCG,
NLE1, CCDC14, NCAPG2, CLSTN1, SOCS4, MTA2, DNA2, ZNF560, MAST2, YWHAQ, HEATR1, PPAT, POLR1B, TRIM37, RPRD1B, GALNT7, RUMY3, APEX1, ADGRG6, CDK6, INTS8, SPINDOC, HMMR, KNL1, GAS2L3,
NCAPD2, CD109, ZNF711, ZNF84, UBFD1, OCRL, PLEKHG4, GMPS, RP11-173M1.5, TOMM70, METAP1, SET, CSE1L, LRP6, TSR1, SLC30A9, MTSS2, RP11-381E24.1, PEG10, RAD18, LMNB2, ZNF732, SLC26A6, FAM168B, MTFR1,
PTPN11, LLGL1, ZNF354C, DUSP5P1, ERCC6L, PRMT5, SMC4, SMPD4, CCT7, CDC20, MAN1B1, TARS1, HSP90AB1, LARS2, GFM2, IPO9, MTREX, ZNF436, VCP, SNAPC4, LSM14B, RRP1B, FAM199X, PGAM1P7, GPRASP2,
SPDL1, GINS1, RAD54B, PFKM, VIRMA, QARS, HNRNPC, LAPTM4B, TCAF1, ACLY, QSOX2, RP11-21I4.3, TRUB1, ALS2, FAN1, VARS1, RCC2, NUP155, BAZ1B, RAC3, GUF1, SNRNP200, EXOSC2, AARS1, ZNF132
